Gene set: Cryptogenic Organizing Pneumonia
Species: Homo sapiens
Database: Enrichr library Rare Diseases AutoRIF ARCHS4 Predictions
Set type: genes associated with a disease
Resource: https://amp.pharm.mssm.edu/geneshot/

Genes (200):
STX11, CHMP4B, PIK3R5, SBNO2, CMKLR1, EHBP1L1, GRN, CCRL2, TMBIM1, ITGAX, LILRB4, LYN, RPS6KA1, CH507-9B2.1, ISY1-RAB43, MAP2K3, GBP2, LILRB5, USP12, PFKFB3, C5AR1, RAPGEF1, SPHK1, CTSD, HLA-A,
CCR5, LAPTM5, IL4R, LILRB3, RAB35, NFKB1, MGAT1, BCL3, CD163, TICAM1, NIPAL4, TBC1D2B, TNFRSF1B, STAT6, THEMIS2, NPL, HCK, FLVCR2, ACSL1, FCGRT, SLC43A2, MAN2B1, SLC2A6, PLEKHO2, GPR84,
LILRB1, CAPG, N4BP1, AP5B1, C3AR1, C1QA, METRNL, RNASE1, CYBB, OSCAR, TYROBP, SPI1, GAA, MAPKAPK2, RHOG, IL15RA, CYTH1, PLAUR, NINJ1, TRIM25, TLN1, EHD1, ANXA11, SPSB1, VSIG4,
TLR8, CTSB, IFI30, GNAI2, IL1B, SRC, OGFR, PARP12, ARAP1, TGFB1, CD40, CD68, SOCS1, TOM1, VAV1, RAB7B, MOB3C, STAT5A, GRAMD1A, EFHD2, PLEKHO1, NFKBIE, CYBA, LITAF, TNFAIP2,
IL10RA, SLC15A3, TRIP10, GAK, LAP3, CXCL3, RAB20, SIGLEC9, FOSL2, LACTB, FURIN, DRAM1, CTSS, SOCS3, RELB, ACP5, NCF2, ARHGEF2, PIK3AP1, STXBP2, HELZ2, TYMP, VASP, SIGLEC1, OASL,
ICAM1, ADORA2A, FTL, CAPZB, PRKCD, CD14, MMP9, C1QC, CSF1R, CD274, CTSZ, NOD2, NUCB1, UNC93B1, TRAF1, TNFRSF14, IRF5, TAP1, TNIP1, PPP1R18, PARP10, TMEM127, SQOR, TCIRG1, AMPD3,
SIRPA, RNF19B, ADPRH, EMILIN2, CD4, ABCD1, FCER1G, GRINA, STAB1, IFNGR2, LILRB2, NFKB2, DHX58, ARHGEF11, PLEKHM2, APOBR, LGMN, IER3, CEBPB, CCR1, IRAK2, PIM3, IL27, SLAMF7, MYO1G,
ELL, PSAP, MYO9B, SOD2, CTSH, IL1RN, GM2A, LGALS9, CXCL16, ARHGAP31, PTPN1, MMP19, ZC3H12A, FOLR2, MSC, RIPK1, TLR2, CREG1, TNF, PILRA, SH3BP1, GPR132, ELF4, LAMP1, STK40
